# OXIDOPAMINE

Organism: Homo sapiens
Source: DGIdb

Targets (20):
- APEX1 (apurinic/apyrimidinic endodeoxyribonuclease 1): DTC
- BDNF (brain derived neurotrophic factor): NCI
- DDIT3 (DNA damage inducible transcript 3): NCI
- DRD2 (dopamine receptor D2): NCI
- FAAH (fatty acid amide hydrolase): NCI
- GNRH1 (gonadotropin releasing hormone 1): NCI
- GRIA4 (glutamate ionotropic receptor AMPA type subunit 4): NCI
- HPD (4-hydroxyphenylpyruvate dioxygenase): NCI
- ITGAM (integrin subunit alpha M): NCI
- KCNA2 (potassium voltage-gated channel subfamily A member 2): NCI
- LPL (lipoprotein lipase): NCI
- MAPK10 (mitogen-activated protein kinase 10): NCI
- MAPK9 (mitogen-activated protein kinase 9): NCI
- PIK3CG (phosphatidylinositol-4,5-bisphosphate 3-kinase catalytic subunit gamma): NCI
- POLK (DNA polymerase kappa): DTC
- RECQL (RecQ like helicase): DTC
- SOAT1 (sterol O-acyltransferase 1): NCI
- SYP (synaptophysin): NCI
- THRB (thyroid hormone receptor beta): DTC
- VDR (vitamin D receptor): DTC
